Organism: Homo sapiens
Source: Harmonizome dataset COSMIC Cell Line Gene CNV Profiles
Set type: cell line
Association: gene-cell line associations by copy number variation of gene across cell lines
Measurement: copy number variation by microarray

High copy number (6):
- STS (steroid sulfatase)
- PUDP (pseudouridine 5'-phosphatase)
- MIR4767 (microRNA 4767)
- VCX (variable charge X-linked)
- PNPLA4 (patatin like domain 4, phospholipase and triacylglycerol lipase)
- MIR651 (microRNA 651)

Low copy number (4):
- MIR744 (microRNA 744)
- DNAH9 (dynein axonemal heavy chain 9)
- ZNF18 (zinc finger protein 18)
- MAP2K4 (mitogen-activated protein kinase kinase 4)

Set: SISO
